# flat capital femoral epiphysis

Organism: Homo sapiens
Source: Harmonizome dataset HPO Gene-Disease Associations
Set type: phenotype
Association: gene-phenotype associations by mapping disease genes to disease phenotypes
Measurement: association by data aggregation

An abnormal flattening of the proximal epiphysis of the femur. (Human Phenotype Ontology, HP_0003370)

Genes (8):
ACAN, COL2A1, GNPTG, KIF22, SLC26A2, SLC39A13, TBX4, TRPS1

Link: http://compbio.charite.de/hpoweb/showterm?id=HP:0003370
